xenobiotic catabolic process
Canis lupus familiaris, Gene Ontology annotations

The chemical reactions and pathways resulting in the breakdown of a xenobiotic compound, a compound foreign to the organism exposed to it, carried out by individual cells. It may be synthesized by another organism (like ampicilin) or it can be a synthetic chemical.

Identifier: GO:0042178
Synonyms: xenobiotic breakdown; xenobiotic catabolism; xenobiotic degradation
Parent terms: is a xenobiotic metabolic process; is a catabolic process
Child terms with annotated genes: phenylacetate catabolic process (1)
Aspect: biological process
Evidence codes: IBA biological aspect of ancestor; IEA electronic annotation

Genes annotated directly (1):
- CYP1A2 (cytochrome P450 family 1 subfamily A member 2): involved in, IEA; IBA

Genes annotated directly: involved in, IEA (4):
CYP2D6, PRKCE, NUDT15, A0A8I3MNN2

Genes annotated directly: involved in, IBA (4):
CYP2C18, CYP2C41, LOC100688697, CYP1A1

Further genes annotated to more specific terms (1):
ACAA1
